# proline transmembrane transport

Organism: Xenopus tropicalis
Source: Gene Ontology annotations
Aspect: biological process
Evidence codes: IBA biological aspect of ancestor

The directed movement of proline, pyrrolidine-2-carboxylic acid, across a membrane by means of some agent such as a transporter or pore.

Genes annotated directly (1):
- slc36a1 (solute carrier family 36 (proton/amino acid symporter), member 1): involved in, IBA

Further genes annotated to more specific terms (2):
slc6a20, slc38a2

Identifier: GO:0035524
Synonyms: proline membrane transport
Parent terms: is a amino acid transmembrane transport; is a nitrogen compound transport; is a carboxylic acid transmembrane transport
Child terms with annotated genes: L-proline transmembrane transport (2); proline import across plasma membrane (2)
